Structure: first polar body
Species: Mus musculus
Database: Alliance of Genome Resources curated wild-type expression
Identifier: EMAPA:16032
Parent terms: is a polar body; part of 1-cell stage conceptus
Aspect: anatomical structure

Genes expressed here (2):
- H1f8 (H1.8 linker histone): (TS01, immunohistochemistry) PMID:11171391
- Npm2 (nucleophosmin/nucleoplasmin 2): (TS01, immunohistochemistry) PMID:12714744
